Organism: Homo sapiens
Source: Rat Genome Database disease ontology annotations
Evidence codes: IAGP association of genotype and phenotype

Genes annotated directly (1):
- COMT (catechol-O-methyltransferase): susceptibility, IAGP PMID:25102390

Disease: Acute Pain
Intensely discomforting, distressful, or agonizing sensation associated with trauma or disease, with well-defined location, character, and timing.
Identifier: DOID:9008359
Synonyms: Acute Pains
Parent terms: is a Pain
